Organism: Canis lupus familiaris
Source: Gene Ontology annotations
Aspect: molecular function
Evidence codes: IEA electronic annotation

Genes annotated directly (1):
- PGAP1: enables, IEA

GO term: phosphatidylinositol deacylase activity
Catalysis of the reaction: 1-phosphatidyl-1D-myo-inositol + H2O = 1-acyl-sn-glycero-3-phospho-D-myo-inositol + a carboxylate + H+.
Identifier: GO:0050185
Parent terms: is a carboxylic ester hydrolase activity
